Carnitine Palmitoyl Transferase Deficiency I
Homo sapiens, PathWhiz, Enrichment Map gene sets

Identifier: PW000514

Genes (14):
- ACAA2 (acetyl-CoA acyltransferase 2)
- ACADL (acyl-CoA dehydrogenase long chain)
- ACADM (acyl-CoA dehydrogenase medium chain)
- ACADS (acyl-CoA dehydrogenase short chain)
- ACADSB (acyl-CoA dehydrogenase short/branched chain)
- ACADVL (acyl-CoA dehydrogenase very long chain)
- ACAT1 (acetyl-CoA acetyltransferase 1)
- ACSL1 (acyl-CoA synthetase long chain family member 1)
- CPT1A (carnitine palmitoyltransferase 1A)
- CPT2 (carnitine palmitoyltransferase 2)
- ECHS1 (enoyl-CoA hydratase, short chain 1)
- GCDH (glutaryl-CoA dehydrogenase)
- HADHA (hydroxyacyl-CoA dehydrogenase trifunctional multienzyme complex subunit alpha)
- HADHB (hydroxyacyl-CoA dehydrogenase trifunctional multienzyme complex subunit beta)
